Disease: hypotrichosis 11
Species: Drosophila melanogaster
Database: Alliance of Genome Resources disease annotations
Description: A hypotrichosis that has material basis in a autosomal dominant mutation of the SNRPE gene on chromosome 1q32.1.
Identifier: DOID:0110708
Synonyms: HYPT11; SNRPE-RELATED DISORDER
Parent terms: is a autosomal dominant disease; is a hypotrichosis
Evidence codes: IEA electronic annotation

Associated genes (1):
- SmE (Small ribonucleoprotein particle protein SmE): implicated via orthology, IEA based on SNRPE (Hsa)
